Organism: Homo sapiens
Source: Harmonizome dataset MiRTarBase microRNA Targets
Set type: microRNA
Association: target gene-microRNA associations from low-throughput or high-throughput microRNA targeting studies
Measurement: association by data aggregation

Genes (19):
AGO1 AKT3 ATAD1 CARD11 CDKN1A CENPU HSPA1B IRAK1 KIT MMP16 MT-CO1 NFKB1 NSFL1C OR8U1 PLA2G4A POMT2 RHOA TRAF6 XPO4

Gene list: hsa-miR-146b-5p
Link: http://mirtarbase.mbc.nctu.edu.tw/php/detail.php?mirtid=MIRT004530
